Organism: Homo sapiens
Source: DisGeNET, all sources
Class: Mental or Behavioral Dysfunction

Score below 0.1, mostly text-mined (26):
- MIR210 (microRNA 210)
- ACTN4 (actinin alpha 4)
- AVP (arginine vasopressin)
- CNR2 (cannabinoid receptor 2)
- CRH (corticotropin releasing hormone)
- ACE (angiotensin I converting enzyme)
- GGT1 (gamma-glutamyltransferase 1)
- GLUL (glutamate-ammonia ligase)
- HMOX1 (heme oxygenase 1)
- IL18 (interleukin 18)
- LEP (leptin)
- MMP9 (matrix metallopeptidase 9)
- MYBPC3 (myosin binding protein C3)
- NFE2L2 (NFE2 like bZIP transcription factor 2)
- NRGN (neurogranin)
- REN (renin)
- SLC1A2 (solute carrier family 1 member 2)
- THBS4 (thrombospondin 4)
- CNBP (CCHC-type zinc finger nucleic acid binding protein)
- KLF4 (KLF transcription factor 4)
- SCG3 (secretogranin III)
- EGLN1 (egl-9 family hypoxia inducible factor 1)
- TET1 (tet methylcytosine dioxygenase 1)
- DOK7 (docking protein 7)
- MIR499A (microRNA 499a)
- NPS (neuropeptide S)

Disease: Maladaptive behavior associated with physical illness
UMLS: C0233532
